Organism: Mus musculus
Source: Alliance of Genome Resources disease annotations
Evidence codes: IEA electronic annotation

Associated genes (1):
- Clrn2 (clarin 2): implicated via orthology, IEA based on CLRN2 (Hsa)

Disease: autosomal recessive nonsyndromic deafness 117
An autosomal recessive nonsyndromic deafness characterized by bilateral moderate-to-profound sensorineural deafness with onset in early childhood that has material basis in homozygous mutation in the CLRN2 gene on chromosome 4p15.
Identifier: DOID:0070671
Synonyms: autosomal recessive deafness 117; CLRN2-RELATED CONDITION; DFNB117; HEARING LOSS, AUTOSOMAL RECESSIVE 117
Parent terms: is a autosomal recessive nonsyndromic deafness
